Organism: Escherichia coli K-12 MG1655
Source: iModulonDB, dataset modulome
Method: independent component analysis of an RNA expression compendium
Expression variance explained: 0.09%

Member genes:
- gntT (b3415): high-affinity gluconate transporter [Inorganic ion transport and metabolism]
- gntK (b3437): D-gluconate kinase, thermostable [Nucleotide transport and metabolism]
- gntU (b4476): low-affinity gluconate transporter [Inorganic ion transport and metabolism]

iModulon: Gluconate iModulon
Regulator: Crp+GntR
Function: Gluconate transport and catabolism (Entner-Doudoroff)
Category: Carbon Metabolism
Overlap with the known regulon: precision 100%, recall 30%
